Organism: Gallus gallus
Source: Gene Ontology annotations
Aspect: molecular function
Evidence codes: IBA biological aspect of ancestor

Genes annotated directly (1):
- GCLM: enables, IBA

GO term: glutamate-cysteine ligase regulator activity
Binds to and modulates the activity of glutamate-cysteine ligase.
Identifier: GO:1990609
Parent terms: is a ligase regulator activity
